Organism: Homo sapiens
Source: Enrichr library lncHUB lncRNA Co-Expression
Set type: genes whose expression correlates most with the named gene across public RNA-seq samples
Resource: https://amp.pharm.mssm.edu/lnchub/

Genes (100):
DPYSL3, FEZ1, PMP2, NFIA, LHFPL6, JAM3, TMEM240, ZDHHC15, LPAR1, TREH, SYNC, CNN3, ATP1B2, EFEMP2, MAPK4, DBX2, COLEC12, DCHS1, FEZ2, BEND6, BRD3OS, ENAH, CERS1, ANTXR1, TUBA1A,
CDH11, CNTNAP1, HEPACAM, PDGFC, HEPN1, TUBB2A, GALNT15, ANOS1, CMTM3, EPCIP, IGDCC4, FAT3, WLS, DPY19L3, ADORA1, ZFHX4, CDK14, KLHDC8A, CLU, CRB2, MLC1, FAM181A, TEX26, CNPY4, C1orf198,
MORF4L1, JAM2, MEOX2, TPST1, IL17RD, CHST10, RNF214, FJX1, DENND2A, SCARA3, RASL11B, GFAP, TGFB3, FAM20C, FIBIN, EXTL2, ZNF853, EDNRA, GDF1, CHI3L2, SPOCD1, PSRC1, DNAAF19, GASK1A, HHIP,
RFX4, ZNF521, DTNA, APLNR, SMOX, FGF1, GNA12, TENM4, DPYSL2, LRRC55, TUBB2B, ZNF532, MRC2, TGFB2, RGMA, ASAP3, HTRA1, NUMBL, SLC1A3, GAP43, FAM187A, SEPTIN7, ADAMTS10, ID3, POU3F2

Set: TGFB2-OT1
